PREB (prolactin regulatory element binding)
Homo sapiens, ChEA3 tissue library, adipose

Content: genes co-expressed with the factor in samples of this tissue

Co-expressed genes (300):
PRADC1, TMX2, COPS7A, COQ9, TALDO1, SLC25A20, SLC25A1, SLC25A11, TOMM40L, CYC1, COA3, MRAP, UQCRFS1, SPR, ASS1, MRPS18A, SDHB, SLC61A1, MTCH2, DOLK, ABHD14A, HSD17B10, IFI27L1, MRPS16, HMGCL,
SARS2, CIAPIN1, ISOC2, KLHDC8B, MPC2, TIMM22, RAB5IF, MLF2, MECR, ERI3, CCDC51, BSCL2, DDX28, URM1, MRPL10, TST, COX10, SIL1, PCYT2, SCO2, PHB1, POMGNT1, POLD2, MRPS18B, ACY1,
RAC3, SIRT2, PRDX2, LSM4, MPDU1, CYB561D2, NDUFS2, MRPS11, MCRS1, ALAS1, MRPL37, RPP25L, PSMD3, TSFM, CAMK1, ACTR1A, PSMC4, APEH, FNDC4, COMMD9, KCNK7, BORCS6, OXSM, GSTZ1, VPS25,
NDUFV1, SFXN4, TIMM8B, GAS2L2, STK32C, STX10, NR1H3, ECSIT, HACL2, NSDHL, EI24, DHRS7B, ACAD8, IZUMO4, MCRIP2, TUFM, DMAC1, POP4, TRAP1, PSMB5, RP11-573D15.1, TAF6L, RPS2P32, ALDOA, ESRRA,
TIMM17B, ATP5PB, ACADS, RRP9, MTFP1, TUBB2A, NFS1, FPGS, COA4, MRPL44, SNTA1, SMPD2, DOLPP1, NR2F6, ADISSP, TOMM5, AOC2, EBP, LGALS12, TMEM141, NDUFB11, CIDECP1, ABHD12, IDH3B, GRPEL1,
ACADVL, USP5, GUCD1, HMOX2, ZNF672, SHBG, GYS1, APRT, MRPL14, ACOT2, AIMP2, UQCRQ, HAX1, ZBTB42, THEM6, MAIP1, PCCB, GRHPR, ATP5F1B, ENDOG, BABAM1, MRM3, ACOT8, TMEM53, FRMD8,
UQCRC1, COG4, FH, OXA1L, CASTOR1, RXRG, R3HCC1, ACSF2, NUDT8, NDUFS5, FAM151A, DDX49, PSMD8, MVK, CIMAP1C, DCXR, FOXRED1, RP5-994D16.12, FAHD1, STARD7, GAMT, RP11-234B24.6, UQCRH, TMEM223, MMAB,
NECAB3, CETN2, ZDHHC3, CDK5, CINP, ACSS2, RCC1L, SLC2A6, FLAD1, MPV17L2, ZMAT5, MON1A, ANKRD9, TARS2, UFSP1, ZC3HC1, EIPR1, NUDT16L1, ABCB6, ELP5, VDAC2, UQCC4, PEX10, TIMM44, C1QBP,
ARMC6, ATP6V0B, UQCRFS1P1, JMJD7, DPH2, POMGNT2, ATP5F1C, AC007325.4, POP5, BRMS1, AUP1, IDH3G, PSMA7, TMEM101, DHRS4L2, ATP5PD, PARS2, ACAT2, TARBP2, TACO1, TMEM177, MRPL28, MUL1, ALKBH1, YIPF1,
SIRT4, ADRM1, UROS, TSACC, CYB5D2, TLCD1, OXLD1, LYPLA2, VPS37D, GLRX2, CYB5R1, TTC38, SMIM3, DPP3, MAD2L1BP, TMEM147, C1orf50, ADCK1, POR, UQCC1, JMJD4, NRL, SLC39A3, NAXE, MRPL40,
RTN4IP1, ELP6, EXOSC4, PLCD1, DNPEP, TOMM22, PEX19, IMMT, NLRX1, PPA2, ARPIN-AP3S2, FASTKD4, COQ3, TREX1, MRPL27, NCBP2AS2, AQP11, NMT1, KLHL10, SMUG1, PEBP1, DGCR6L, TMEM129, HYAL3, RP11-500M8.7,
MRPL54, TMIGD2, ATG4D, COMMD5, ABHD15, NDUFC2, DNAJA3, SLC25A4, SCAMP3, GCDH, FASTK, ANKRD24, FNDC11, SLC66A2, HPS6, CHMP7, BSG, PGP, KLHL25, BBLN, CH507-9B2.3, PWWP2B, YARS2, KRT10-AS1, CCDC71
